Organism: Homo sapiens
Source: DisGeNET, all sources
Class: Finding

Score 0.1 to 0.3 (39):
- ABCD1 (ATP binding cassette subfamily D member 1)
- ATP1A3 (ATPase Na+/K+ transporting subunit alpha 3)
- CA8 (carbonic anhydrase 8 (inactive))
- CTSH (cathepsin H)
- EZH2 (enhancer of zeste 2 polycomb repressive complex 2 subunit)
- GLB1 (galactosidase beta 1)
- HCRT (hypocretin neuropeptide precursor)
- HLA-DQB1 (major histocompatibility complex, class II, DQ beta 1)
- HLA-DRB1 (major histocompatibility complex, class II, DR beta 1)
- ITPR1 (inositol 1,4,5-trisphosphate receptor type 1)
- KCNA1 (potassium voltage-gated channel subfamily A member 1)
- KCND3 (potassium voltage-gated channel subfamily D member 3)
- MOG (myelin oligodendrocyte glycoprotein)
- MT-TK (mitochondrially encoded tRNA lysine)
- NEU1 (neuraminidase 1)
- P2RY11 (purinergic receptor P2Y11)
- PRNP (prion protein (Kanno blood group))
- ATXN1 (ataxin 1)
- SLC1A3 (solute carrier family 1 member 3)
- SPTBN2 (spectrin beta, non-erythrocytic 2)
- TNFSF4 (TNF superfamily member 4)
- ACOX2 (acyl-CoA oxidase 2)
- ATP6AP2 (ATPase H+ transporting accessory protein 2)
- AFG3L2 (AFG3 like matrix AAA peptidase subunit 2)
- ZNF365 (zinc finger protein 365)
- SETX (senataxin)
- SPART (spartin)
- ATP6V0A2 (ATPase H+ transporting V0 subunit a2)
- SETD2 (SET domain containing 2, histone lysine methyltransferase)
- TSPEAR-AS1 (TSPEAR antisense RNA 1)
- TSPEAR (thrombospondin type laminin G domain and EAR repeats)
- ANO10 (anoctamin 10)
- MSTO1 (misato mitochondrial distribution and morphology regulator 1)
- DARS2 (aspartyl-tRNA synthetase 2, mitochondrial)
- CWF19L1 (CWF19 like cell cycle control factor 1)
- COQ8A (coenzyme Q8A)
- IRF2BPL (interferon regulatory factor 2 binding protein like)
- TUBB6 (tubulin beta 6 class V)
- ARID2 (AT-rich interaction domain 2)

Disease: Slurred speech
UMLS: C0234518
